# CCDC9

Organism: Homo sapiens
Source: Enrichr library BioPlex 2017
Set type: proteins that physically interact with the named protein or belong to its complex
Resource: http://bioplex.hms.harvard.edu/

Genes (13):
- ARL6IP4 (ARF like GTPase 6 interacting protein 4)
- RALYL (RALY RNA binding protein like)
- SNIP1 (Smad nuclear interacting protein 1)
- ELAVL2 (ELAV like RNA binding protein 2)
- PNN (pinin, desmosome associated protein)
- VTI1B (vesicle transport through interaction with t-SNAREs 1B)
- TMEM184B (transmembrane protein 184B)
- LUC7L2 (LUC7 like 2, pre-mRNA splicing factor)
- SARNP (SAP domain containing ribonucleoprotein)
- PRPF40A (pre-mRNA processing factor 40A)
- NKAPD1 (NKAP domain containing 1)
- PIP4K2A (phosphatidylinositol-5-phosphate 4-kinase type 2 alpha)
- WSB2 (WD repeat and SOCS box containing 2)
